# Epilepsy, Tonic-Clonic

Organism: Homo sapiens
Source: Harmonizome dataset CTD Gene-Disease Associations
Set type: disease
Association: gene-disease associations by manual literature curation
Measurement: association by literature curation

Genes (578):
BDNF, POMC, NES, BCHE, NTF3, CYP2D6, NGF, HBEGF, FGF2, OXT, CYP3A4, CASP3, TNF, FOS, CAT, SLC22A2, MAPK1, ABCB1, MAPK3, BAX, BCL2, NOS2, JUN, IL6, PRL,
GABRA1, EGR1, GSTP1, MAPK8, CXCL8, NPY, DRD1, DRD2, KCNH2, IL1B, ABCC2, HTR2C, GFAP, DUSP1, FAS, NR3C1, HMGCS1, SOD2, CYP1A2, GNAI2, RELA, NFKB1, OPRM1, MAOA, TP53,
CREB1, CYP2C19, IFNG, VEGFA, AKT1, HMOX1, IL2, CYP2C9, NR0B2, NUPR1, ABCC1, TH, TAC1, PRKCE, ADORA2A, PTGS2, ACHE, FABP1, GABRG2, CDKN1A, ALDH1A1, CALCA, CES2, GSTM1, GSK3B,
CTNNB1, MYC, JUNB, CASP9, PPP3CA, SLC6A4, IL1A, GAD1, ICAM1, EDN1, CRH, NOS1, CYP1A1, ARC, DEPP1, TAGLN, BCL2L1, ADORA1, INHBE, PARP1, GRIA3, NR1I2, TGFB1, GABRB3, ST13,
ABCC3, CYP2E1, PENK, MAOB, MAPK14, NEFH, PDE4B, ASNS, CYP3A5, ABCG2, GOT2, GABRA2, CASP8, GRIN2A, HSPA1A, SOD1, IL4, GRM1, GAL, IL10, GAD2, CNR1, CTSL, KCNJ6, CCL2,
WIPI1, ATP6V1B2, SULT1A1, GRIN2C, GNAI1, SLC22A3, NUCLEOLIN, HOMER1, DDIT3, SREBF1, HTR1A, HTR2A, ARHGDIA, CCND1, RB1, OPRK1, ABCC4, REN, MKNK2, MAP4K4, DNAJC5, CDH1, ITPR1, LHB, HIGD1A,
CXCL2, SLC22A1, FNDC4, GRIK5, KCNN2, SLC2A3, CYP2B6, GRIK2, GABRB2, FOSB, GRIA1, CES1, TXNRD1, CDKN1B, CDK2, AVP, DRD4, EGR2, MAPT, SLC22A7, TLR4, FOSL2, PPP1R1B, PTK2B, KCNJ3,
VIM, GDPD3, SERPINA3, UGT1A1, GRIA2, PER2, CALR, CTSD, GABRB1, ERN1, CAMK2A, RGS2, UCHL1, TEX261, HSP90AA1, GPX1, NFKBIA, PRKCB, DBH, TPI1, RAC1, SREBF2, EFNB1, HSD3B2, HSPD1,
NFE2L2, IL2RA, CCNB2, GRIK1, LSS, EDNRB, SLC10A1, HSPA1B, RPA2, UGT2B17, IGF1, EPHX1, HSPA8, CALM2, HPN, ACIN1, GRIN2B, HTR1B, SELL, MMP13, PRLR, CDK5, DLAT, RGS4, TOMM70,
TKT, PLAT, GLDC, AGT, HSPA5, CTSB, RAMP2, GSTM3, ENTPD5, NPPA, GPT, CAMK4, MCL1, INS, CYCS, PLCD1, LDHB, ATP2A2, SIGMAR1, GSR, ACSL5, GRIN1, PRKCD, SERPINE1, GLUL,
CHRNA4, HIF1A, S100A8, S100B, ADRB1, POR, GNAI3, SCD, ASAH1, CSNK2A1, PHB1, CASP7, MAP2K2, STAT6, BCL2L11, SLC6A3, CLTB, MAPK9, RELN, MEX3B, COX6C, ITGAM, CCND3, NTRK2, SRC,
ATF7, SYN2, AKR7A3, SLC1A2, CREM, PPP1R15A, GCLM, PF4, PHLDA3, UBA52, SLC2A1, BAK1, GABRA4, PPP2R2A, HRH1, TRH, AR, EGR3, FZD4, GLS2, EIF2AK3, EIF2S1, SGK1, GPR88, CHDH,
STX12, SLC6A2, SOCS6, EGFR, INSR, PGK1, FANCG, E2F1, FGFR1, PER1, LBP, NREP, SYT4, MAP2K5, IGFBP1, OPRL1, ALAS1, ATRX, GNAS, ATF4, HSPB6, CTH, TRHR, UGT1A6, TFRC,
BMP4, ALAD, CCNF, POU2F1, MAP3K7, CYP2C8, CCL5, APP, NFKB2, UBC, EIF1, EFNB3, PLCD4, CPSF6, CRTC3, UCP2, TJP1, DES, PIK3R3, CCNL1, INHA, S100A9, SLC19A1, DCAF8, LARGE1,
EFNA5, GNS, FOSL1, STAR, STAT3, PLCB1, SLC1A1, HERPUD1, AIFM1, GPAT3, SLC23A2, DPYSL2, FANCM, CASP2, CLPX, RALGPS2, SBNO1, CCK, PRKACB, ALDOC, MMP9, LPL, HSPB1, CMTM6, BRWD1,
SLC20A1, AXIN2, PVALB, ALB, EZR, BHMT, F2, IHH, GLRA2, CA2, STMN1, PPP2R5C, COBL, SMC2, CHKA, GNAQ, CCNE1, MPO, PKLR, BBC3, PTGIS, SLC17A7, TUBA4A, PIK3R2, CYP17A1,
CUL4A, NQO1, CTPS2, ID3, GUSB, TRPV1, DNAJC8, P4HA1, GADD45A, CDKN2C, ALPP, CAPZB, DNAJC9, LZTFL1, GAP43, CAMK2D, CCNA2, GSTA2, SRM, SLC17A6, ACO2, NR1I3, TMEM184B, LAMTOR3, ILDR2,
GSTM2, CFLAR, ZMYND8, RRM2, GSTA3, RPS6KA3, GRM5, HTR3A, UBE2I, UGT2B7, UNG, ATP1A1, KCNJ5, HTR1D, POLR1B, NCAN, MAP2K1, SOWAHA, FN1, MKI67, VCAM1, PLPP2, GPX3, IL33, MVP,
SLC6A6, SMAD2, CKB, ITGA2, CD47, DNAJC6, DCAF6, MAP3K12, NCALD, CBLN1, CPN1, HEXA, CD36, ORM1, SOCS3, NR2F2, IL5, CDC6, KALRN, STXBP1, PCP4L1, ERP29, SNCA, UGT1A8, EFNA2,
PEX11B, PPP1R7, GNPAT, FBXL3, CCDC93, B3GALNT2, COL4A4, CRYM, PLP1, NRP1, MSMO1, GPLD1, GJA1, IKBKG, CCND2, CLU, XDH, PDE4A, CDK1, MDH1, COIL, MAP1LC3B, ARMC8, GOT1, AGPAT1,
PKNOX2, KRAS, ATP2B1, AADAT, TANK, MBP, FMO1, IDI1, NSF, AQP4, MAFB, TIMM10B, CMPK2, PLA2G12A, GNA12, ATM, CPPED1, FER, DLL4, RIOK2, SLC16A1, PGD, PPARGC1A, SLC22A8, CD14,
CASP12, SERPINI1, PPM1A, CD44, AGO4, OAT, MCM7, ODC1, ADCY5, DAPK3, ATP5F1D, RHOQ, LMO7, PRKD3, TCF3, PPP1CB, PDCD5, ADAT2, CHRNB2, IL1R1, DHFR, SQLE, SQSTM1, EIF4B, GLRA1,
TIMP1, EIF5, LDB2, TMEM63A, NXPH3, FASN, F10, PPBP, CAMKK2, RAPGEF4, DDR1, TNFSF10, TNFRSF10B, ESR1, CBR3, BIRC5, CP, EIF3A, ASL, GDF10, AK3, SDS, FASLG, CCR5, PCSK1N,
SDC4, NGLY1, PLXNB1

Link: http://ctdbase.org/detail.go?type=disease&acc=MESH:D004830
